# Bile acid synthesis defect congenital 4

Organism: Homo sapiens
Source: Enrichr library Rare Diseases AutoRIF ARCHS4 Predictions
Set type: genes associated with a disease
Resource: https://amp.pharm.mssm.edu/geneshot/

Genes (200):
CTSB, UGT2B10, GM2A, ABCG5, ACOX1, ARHGEF10L, SERPINA7, F10, C5, C8A, HPD, APOB, PLGLB2, SLC7A11, GLYCTK, SLC22A7, APOC4-APOC2, PAH, MSR1, C4BPA, OTC, G6PC1, FMO5, UGT2B7, F11,
APOH, RNF128, MTND4P20, MTTP, SERPINA1, ALB, MST1, ARFGEF2, CTSD, CTSL, C2, ASGR2, CYP4A22, MREG, CTSZ, ASAH1, F9, RP11-407N17.3, DSP, SEMA4G, GPNMB, ADH4, SMLR1, FNIP2, HGFAC,
CFB, ORM1, ENTPD5, PKD2L1, ACAA2, HPR, RAB20, UNC93A, PLG, MAT1A, HNMT, FLVCR2, ABCC6, CFI, SLC10A1, FGB, SDS, PLA2G12B, HAL, AGT, EML4, ANG, ITIH1, SERPINA4, UROC1,
RBP4, HPN, ABCA1, CYP2E1, CYP4A11, PIPOX, OR7E7P, FBP1, SERPIND1, FTL, RP11-903H12.5, APOC2, SERPINF2, FTCD, F7, ARSL, NR1H4, FGA, CFHR2, ITIH4, ADH1A, FGG, MLXIPL, SERPINA11, TF,
AGXT, APOA5, CPN1, GJB1, CD68, SPTLC3, GLUD1, CFHR3, ARG1, ADH6, VTN, SLC22A1, APOC1, SERPINA5, ACOX2, AFP, MBL2, TNS3, NR1I2, ANGPTL3, HSD17B6, SLCO2B1, GCKR, SERPINC1, CYP2C8,
HPX, GYS2, C6, CPB2, C2orf72, GSTA1, SLC39A14, A1CF, ADH1C, SEC16B, ALDH4A1, SAA4, SLC38A3, RAB17, F5, APOC3, SLCO1B1, UGT1A3, CYP2C9, PSAP, TMBIM1, HMGCS2, SNTB1, ATP13A3, LHFPL2,
SLC13A5, PROC, C3P1, NR1H3, PDZK1, AFM, PLD1, PRODH2, C8B, AGXT2, SLC2A2, ITIH2, APOE, APOF, C3, ACP5, HNF4A, F2, APOM, LAMP1, HECTD1, A2M, DPYS, ABCG8, FGL1,
PCK2, C4A, APOA1, PLA2G7, HGD, SLC31A1, HP, APOA2, GPC3, ORM2, AMBP, SLC35F5, ACSM5, FABP1, SELENOP, KNG1, FMO3, EHHADH, AHSG, HSD17B4, RGN, ITIH3, MST1P2, RNASE4, ASGR1
